Organism: Homo sapiens
Source: ChEA3 tissue library, hematopoietic
Content: genes co-expressed with the factor in samples of this tissue

Co-expressed genes (300):
FOXO4, FKBP8, DCAF15, REXO1, FZR1, UBALD1, ANAPC2, MED25, FURIN, RP11-958N24.1, PKD1P1, TMEM259, WASH5P, CIC, PIGQ, STK11, DNAJB2, RBM38, KLF13, CLASRP, MAF1, PNPLA2, RP11-1212A22.1, HNRNPL, NEURL4,
PLEKHM2, EHBP1L1, DNM2, TSC22D4, HDGF, PBX2, NDOR1, KDM5C, CDKN1B, ARHGEF2, INPPL1, ABHD17A, SRRM2, CDC34, FBRS, HECTD4, MAPK8IP3, SLC4A1, PPP1R9B, CHPF2, SH3BP5L, RPL23AP42, HNRNPUL1, SUN2, BRD2,
SNRNP70, MAZ, WDR81, PYGO2, ZNF777, MAP2K3, BAG6, MGAT4B, ATXN2L, SBF1, ACHE, LENG8, UBXN6, TMEM63B, WDTC1, CLCN7, ACIN1, GTPBP1, PRRC2A, TRBV23-1, SLC2A1, SH3GLB2, H1-10, PPP1R12C, PPP6R1,
UBTF, ULK1, ZNF653, NUTM2A, PIM1, KMT2D, ACADVL, GRK2, INO80E, NUMA1, NOP53, PPP2R5B, CEP131, ARHGAP33, USF2, RANBP10, WASHC1, MKNK2, ZNF598, DDX39B, CSNK1G2, USP19, CICP14, PARP10, KIFC2,
NHLRC4, SF3A2, CANT1, PRR12, PNPLA6, SART1, GSK3A, AP2A1, SBNO2, SCYL1, LDB1, TMCC2, PHRF1, SKIC2, ARHGAP4, ZNF768, ZNF646, IGFALS, KLF16, GRK6, RASAL3, MARK2, LMF2, ATXN7L3, WASH2P,
INTS1, CNOT3, OSBP2, U2AF2, KHNYN, ARHGEF1, TELO2, ELMO3, SENP3, EPB41, PPP1R15A, TET3, ZNF316, RALGDS, GUK1, ACTN4, POLR2A, YPEL4, HDAC10, LRCH4, SLC30A1, UBAP1, PCNX3, CAPN15, SCAF1,
AKT1, MTA1, ISY1-RAB43, LTB4R2, RASGRP2, H1-0, RALY, USP20, ACAP3, LIMD2, ERF, ARHGAP45, GYPC, RP3-465N24.5, MBD6, ARFGAP1, CHMP4B, PIEZO1, R3HDM4, RAB5C, OGFR, ADD1, PPP6R2, TEPSIN, FAM53B,
PKN1, RPS24, MYH9, DGKZ, TLE5, PPAN-P2RY11, BSG, ZC3H3, ABCA7, RAB35, CLPTM1, SLC36A1, NELFB, CLK3, PCSK4, ARL8A, EEF2, SF1, GDI1, CMTR1, HSF1, DMTN, EIF4H, HDAC5, MTA2,
DLST, ZNF865, RPL26, LSM14B, MIGA2, UBALD2, CARM1, ILF3, AC005943.2, ATXN1L, ZNF628, GLRX5, HIRA, TRAPPC14, DOT1L, SLC6A8, ZNF787, MIB2, TTYH3, SREBF1, CALM3, STRN4, SPTB, FBXL19, CHMP4BP1,
GRINA, XPO7, TRAF7, ARVCF, ZBTB7B, TCF3P1, FMNL1, ZMIZ2, LEMD2, FLNA, NOP9, CTC-281F24.5, JUNB, AC000078.5, MYO9B, CYBA, NUDT4B, NUDT4P2, GNB2, CCDC71L, RPL19P1, GRAMD4, TP53I13, RNF166, MXD4,
NBEAL2, RP11-343C2.11, JUND, ORMDL3, HBM, AMDHD2, MYO15B, ANK1, TUBGCP6, SLC75A1, TEX14BP, PPP3R1, NR1H2, NCOR2, RHOT2, DPP7, TYK2, TNIP1, CAPN1, MTCH1, BCL2L1, SLC25A39, TAOK2, SDF4, NUTM2D,
MEF2D, TNS1, RP11-372E1.7, RAPGEF1, TBC1D22B, MAFK, YKT6, EIF2AK1, PFKL, PREX1, SERPINH1P1, SCRIB, TUBB2A, RNPEPL1, CHD3, KHSRP, HNRNPUL2-BSCL2, UBQLN1, ARHGEF18, UBR4, RNF123, CHST2, MAP2K2, CSNK1D, ELF4

Transcription factor: AKAP8L (A-kinase anchoring protein 8 like)
